# positive regulation of synaptic transmission, cholinergic

Organism: Homo sapiens
Source: Gene Ontology annotations
Aspect: biological process
Evidence codes: IBA biological aspect of ancestor; IDA direct assay; IEA electronic annotation

Any process that activates, maintains or increases the frequency, rate or extent of cholinergic synaptic transmission, the process of communication from a neuron to another neuron across a synapse using the neurotransmitter acetylcholine.

Genes annotated directly (4):
- APP (amyloid beta precursor protein): involved in, IDA PMID:33239400
- NALCN (sodium leak channel, non-selective): involved in, IBA
- TAC1 (tachykinin precursor 1): involved in, IEA
- TACR1 (tachykinin receptor 1): involved in, IEA

Further genes annotated to more specific terms (3):
ADORA2A, SLC18A3, TACR2

Identifier: GO:0032224
Synonyms: up regulation of synaptic transmission, cholinergic; up-regulation of synaptic transmission, cholinergic; upregulation of synaptic transmission, cholinergic
Parent terms: is a regulation of synaptic transmission, cholinergic; is a positive regulation of synaptic transmission
Regulates: positively regulates synaptic transmission, cholinergic
Child terms with annotated genes: positive regulation of acetylcholine secretion, neurotransmission (3)
